Organism: Homo sapiens
Source: Enrichr library Rummagene transcription factors
Set type: gene sets mined from supplementary tables of open-access papers
Resource: https://rummagene.com/

Genes (55):
OTX2 PKIA GNG3 LY6H RBFOX2 APP ADCYAP1 CRMP1 PRPH NRXN1 CAMK2N1 TCEAL7 NETO1 NEUROD4 BTBD8 CELF4 TAGLN3 TSHZ2 CA10 KIF5C GSG1 NREP VSX1 NEFM TPD52
IGFBP5 MAP1B FABP7 IRX6 CALM1 BTG1 INSM1 RALYL ANK3 FNBP1L CADPS EEF1A2 BEX1 CALM2 LHX4 PCBP4 CDKN1C ZNF385B TMEM215 CCNG2 SLC38A1 CRYBG3 IGSF21 NSG2 SYT1
RCOR2 FEZF2 SYP BEX2 PLPPR3

Set: PMC9052432-szac008 Suppl Supplementary Table s1.docx-11-POU3F1 1 POU3F1
Study: PMC9052432
